Organism: Homo sapiens
Source: miEAA, miRPathDB GO Biological process mature

microRNAs (4):
- hsa-miR-155-5p
- hsa-miR-15b-5p
- hsa-miR-203a-3p
- hsa-miR-503-3p

microRNA set: regulation of interferon-gamma-mediated signaling pathway
